# Axonemal dynein assembly factors (DNAAF)

Organism: Homo sapiens
Source: HGNC gene groups

This comprises a group of genes encoding cytoplasmic factors that are involved in axonemal dynein pre-assembly. References: PMID:31817850, PMID:35006274.

Members (19):
- CFAP298 (cilia and flagella associated protein 298)
- CFAP300 (cilia and flagella associated protein 300)
- DAW1 (dynein assembly factor with WD repeats 1)
- DNAAF1 (dynein axonemal assembly factor 1)
- DNAAF10 (dynein axonemal assembly factor 10)
- DNAAF11 (dynein axonemal assembly factor 11)
- DNAAF19 (dynein axonemal assembly factor 19)
- DNAAF2 (dynein axonemal assembly factor 2)
- DNAAF3 (dynein axonemal assembly factor 3)
- DNAAF4 (dynein axonemal assembly factor 4)
- DNAAF5 (dynein axonemal assembly factor 5)
- DNAAF6 (dynein axonemal assembly factor 6)
- DNAAF8 (dynein axonemal assembly factor 8)
- DNAAF9 (dynein axonemal assembly factor 9)
- LRRC56 (leucine rich repeat containing 56)
- PIH1D1 (PIH1 domain containing 1)
- PIH1D2 (PIH1 domain containing 2)
- SPAG1 (sperm associated antigen 1)
- ZMYND10 (zinc finger MYND-type containing 10)

Identifier: HGNC group 1627
